Organism: Homo sapiens
Source: Enrichr library GeDiPNet 2023
Set type: genes associated with a disease
Resource: http://gedipnet.bicnirrh.res.in/

Genes (76):
AGK, CAMKMT, CAV3, DGUOK, DNA2, FDX2, FOXRED1, IL1A, IL1B, IL6, ISCU, MSTO1, MT-ATP6, MT-CO1, MT-CO2, MT-CO3, MT-CYB, MT-ND1, MT-ND2, MT-ND3, MT-ND4, MT-ND5, MT-ND6, MT-TA, MT-TC,
MT-TE, MT-TF, MT-TH, MT-TK, MT-TL1, MT-TL2, MT-TM, MT-TQ, MT-TS1, MT-TS2, MT-TT, MT-TV, MT-TW, NDUFA1, NDUFA11, NDUFA6, NDUFAF1, NDUFAF2, NDUFAF3, NDUFAF4, NDUFAF5, NDUFB10, NDUFB11, NDUFB3, NDUFB9,
NDUFS1, NDUFS2, NDUFS3, NDUFS4, NDUFS6, NDUFS7, NDUFS8, NDUFV1, NDUFV2, NUBPL, PNPLA8, POLG, POLG2, PUS1, RRM2B, SLC25A4, SLC25A42, TIMMDC1, TK2, TMEM126B, TNF, TRMU, TWNK, TYMP, VDAC1,
YARS2

Gene list: Mitochondrial Myopathy
